Transcription factor: ARF2 (AT5G62000) (part 4 of 4)
Species: Arabidopsis thaliana
Database: AGRIS AtRegNet

DAP-seq targets, PMID 27203113, continued:
VAG2, AT2G07711, MIR418, EIF2, AT3G24180, AT5G38830, AT4G32272, AT5G06730, GLP7, AT5G04090, Cand3, iqd32, TRM10, MYC2, AT2G04790, AT2G36550, AT3G52250, AT1G78500, YUC10, AT4G01245, MOM, MIR405a, AT3G06210, AT2G05786, GRP23,
AT1G27290, AT5G55875, JAZ10, AT2G42640, AT1G56380, AT4G18905, ATC, AT1G21730, AT5G43535, AT4G35510, AT3G58630, AT1G67950, AT1G03350, AT4G12005, AT3G12835, AT1G37037, PAO3, AT3G27610, AT1G17630, AT1G76250, ERF110, AT3G27470, AT1G46624, CYS1, AT1G72890,
AT1G05380, BGLU2, AT1G12423, AT2G42480, GLUR2, AT5G46900, AT2G46160, AT5G35580, MYB80, CAT9, AT3G22540, INO, AT3G57420, AT1G56150, AT1G31690, AT4G15650, AT5G36296, AT5G54145, NF-YA7, GA3OX3, AT2G14700, SON1, AT4G20230, AT1G66760, AT5G38383,
PAP1, AT2G17860, BBX19, AT3G53640, PID, AT4G24060, AT5G41750, AT4G35410, LBO1, AT1G43740, ABCG3, AT3G61400, AT1G51802, 5-FCL, AT3G58890, AT3G24850, HB18, AT3G55670, P1R1, AT4G31320, AT5G34790, RLP42, AT2G28660, CLE20, AT1G34160,
AT4G39170, AT5G44540, AT2G22750, GLR2.8, AT1G51730, AT2G33010, NUC, AT4G36791, AT2G02620, AT1G36675, CRR21, AT5G43030, LAP3, AT4G04520, AT5G44520, RABG1, AT3G48490, AT2G42650, CRK23, WRKY46, SFC, AT1G58230, AT3G26115, nMAT1, VAR1,
CRR42, AT5G59670, AT1G44000, AT4G17140, AT3G07510, AT5G51260, SEC15B, NIP1;2, NPC2, AT2G24791, EXT-like, AT1G73850, THY-2, AT1G73490, ACD1, AT4G32370, CYP702A5, RPK2, AT5G38275, AT4G01460, AT4G16146, BME3, AT1G03180, AT3G10120, AT5G10946,
AT4G34780, AT2G34540, AT1G32660, ARF6, AT2G33000, TT4, AT5G14240, AT1G75000, AT3G57700, AT1G12150, AT3G18720, AT4G08878, DIM1B, AT2G33200, AT1G24320, AT5G33355, AT5G03030, PIL2, AT2G11820, AT4G31980, AT5G44440, AT3G45190, ETR1, MAKR1, PPT1,
AT4G26470, AT5G47550, AT2G02880, AT1G75090, AXS2, GRF6, AT3G02500, AT2G05110, AGL65, AT2G44510, AT4G09731, ASN3, VIM4, AT5G11600, CRY1, AT1G27540, AT2G14040, AT1G33590, AT1G64620, AT1G56130, AT3G28153, AT5G67010, AT1G79720, AT4G15450, AT2G38680,
AT4G09630, BGLU22, AT4G24140, AT4G11770, EMB2770, AT2G38870, AT2G23020, AT3G53190, AT5G55896, GAE2, AT3G14172, AT3G28600, TOZ, AT1G44510, AT2G40600, TPPB, AT1G22610, AT4G06638, BGAL8, ATPC1, TRM21, AT1G55390, AT5G08055, AT5G24870, AT5G15200,
AT3G58770, KCS1, MYB55, PSAH-1, CKX3, AT4G00070, AT1G36320, AT5G47900, AT1G02380, AT4G23860, AT5G10580, AT3G21970, AT4G28180, AT4G32120, AT4G11810, AGL42, AT4G09810, AT3G51350, AT2G32310, AT3G57470, ALKBH2, AT1G31355, LAC12, AT2G01510, AT2G48000,
EXL4, AT3G02270, AT3G27886, BSL3, AT2G12170, iqd2, AT2G33006, DAR5, AT1G34570, ELP6, AT4G21903, AT5G29635, AT4G25870, GSTU7, AT3G49725, DD18, HB21, AT3G44190, HSP60-2, RCAR1, AT1G25300, BZO1, BT2, PME38, AT1G11620,
GDH3, WDR5a, HD2B, HRD, AT1G59740, CYP76C2, ASPGB1, AT5G21070, PP2-A15, AT3G08640, AT1G68470, PKP-BETA1, AT1G70885, AT1G58310, BLH6, AT2G17477, AT3G62510, SPL10, AT1G51355, AT3G19400, AT1G56310, AT1G26370, GRF5, NKS1, EXPA6,
DER2.2, AT2G47680, TRM22, MES5, CCT2, ICME-LIKE1, AT1G53600, SERAT2;2, PSD1, UCL1, RPT1A, PRP40A, AT1G42580, AT5G13030, AT1G24230, AT2G13230, AT3G16160, AT1G18490, ASG1, AT5G37010, AT5G42320, AT3G27140, IQD12, AT5G32450, AT4G10860,
AT4G03710, AT2G03080, GRF13, AT1G42745, AT1G11112, DGK7, XTH15, AT5G22090, AT5G17010, AT4G08360, AT1G55070, AT2G32580, AT3G42710, RIC1, AT3G30335, AT1G05920, AT5G54990, ATPXG2, AT5G48360, MIR419, MYB105, AT4G29100, RLP25, NPH4, AT1G44120,
AT4G33660, HAT2, MIR395a, AT2G43386, AT2G20595, AT5G09710, LCR69, AT5G56370, MYB86, RUS2, CYP76C4, OEP16-1, AT4G09432, SMT1, PTR4, AT5G38670, AT3G22810, CYP705A13, AT5G41460, AT3G22210, AT1G18382, LCR31, AT5G40680, AT2G33630, AT3G44704,
AT5G46195, AT1G17430, AT1G11320, AT3G14830, UDG4, AT5G07430, AT2G18600, EDA8, AT1G64530, AT4G08310, AT4G20320, AT5G03350, AT5G40810, AT4G31200, AT3G44935, AT1G68845, AT2G11010, AT1G67050, AGP40, AZG2, AT3G21690, AT5G57890, AT1G01840, AT5G63480, AT1G28375,
FH8, CYP86A8, DME, LETM1, AT2G06150, AT1G60525, AT2G35290, AT1G34418, AT1G69130, CDS4, AT1G55675, XF1, FIO1, AT5G52280, AT3G44650, AT4G26600, AT4G11020, AT1G30580, PI-4KBETA1, AT4G09170, AT2G14846, GAMMA-ADAPTIN 1, MIR169l, IAA28, QWRF4,
AT5G07380, REF6, AT5G53920, AT5G22794, AT2G23870, AT4G22513, AT2G31210, DAU2, AT3G51110, SAMTL, RAD54, AT5G60250, AT1G65920, NF-YA1, SDG21, AT3G53650, AT3G32897, AT1G69910, AT5G33393, AT3G51050, WRKY15, BGAL14, CRK26, AT2G16630, AT5G55660,
AT4G30790, CDPK2, LBD7, AT2G23171, AT3G22710, SDIR1, MLP168, AT3G28630, AT3G04970, AT3G46270, AAP5, AT5G65550, AT3G59260, AT4G16140, MAMI, AT5G08240, AT3G42580, AT3G11560, AT2G39630, PSBX, AT1G43300, ATTPS6, MIR408, AT3G04184, AT1G42470,
AT5G50220, AT2G15930, AT4G04745, AT2G34380, RAC10, AT1G19410, AT5G23540, AT3G28770, AT3G29153, ABCG9, COX17, AT5G43120, AT3G52170, YSL1, AT5G63740, NEK6, AT5G58450, AT1G04670, ORG4, AT5G37430, MYB53, sks17, AT2G19200, AT2G31730, AT4G18900,
ABCA8, AT4G01530, ABCB9, AT1G80130, AT1G08165, ZIP3, FUT12, CYP71B13, AT3G46950, AT4G21705, ABCG15, AT4G03100, AT5G23710, AOC1, AT3G59870, AT1G66855, AT4G22620, EIF2 ALPHA, AT4G11213, AT2G24030, SCE1, AT5G47940, AT1G32220, CAM7, AT1G77250,
AT4G31805, GAD5, AT4G08645, AT5G22990, AT3G33006, AT1G26850, AT1G36390, AT4G01990, AT5G03980, AT1G30925, AT5G42610, SNRK2.9, POK2, AT1G07690, GA20OX1, EXO70H5, AT2G31820, AT5G19420, TRFL10, AT3G45256, AT5G61120, AT4G06676, AT2G42020, AT5G48110, HSPRO2,
AT3G30460, AT4G39420, AT3G29755, AT2G14460, AT4G34070, BLH1, AT4G30993, AT3G54120, AT2G48100, LIS, AT1G21610, MGT1, AT5G41761, FAH1, PGL34, AT5G38270, AT5G25850, LOS2, BAM5, CYP78A10, AT4G28380, ACD32.1, AT1G59930, AT3G32387, CYP83B1,
AT2G17960, AT2G07470, KCS10, AT3G05620, AT1G30820, AT1G28280, PFA-DSP2, AT4G31350, Cpn60alpha2, AT5G20840, MKK7, AT5G18460, HP6, AT1G52000, AT3G58795, AUG7, AT3G44093, AT5G24810, AT2G17170, AT2G07120, MC4, AT1G72690, APX6, AT5G47530, AT2G04620,
ANL2, ABCG8, AT2G11462, AT2G32520, SVL1, ATA27, AT4G30150, FAR1, AT2G03250, AT2G13840, AT4G03600, AT3G55240, AT1G04380, AT5G42470, mMDH1, UGT74F2, AT1G49015, ATK4, AT5G20220, HXK2, AT5G57060, AT5G05350, AT3G06620, RUXF, AT5G45030,
AT3G01790, AT3G17050, ATSERAT3;1, AT1G33230, AT2G30032, AT1G79570, AT3G30690, AT4G38760, AT1G77160, AT3G32465, DEL2, PME2, AT4G22050, AT1G59535, IMPA-8, ATG3, AT4G06619, AT2G40400, ABCG34, SPX2, AT3G14460, CYP707A1, AT3G61826, ABCA7, APRR6,
TPK4, sks8, FAR4, AT4G10330, AT5G16410, SAUR36, CRK29, PHT1;2, AT5G07960, AT1G35630, AT2G47410, AT3G17120, ARD1, AT2G25120, AT5G45520, AT1G13050, GPX1, AT2G35615, AT5G38750, EXL3, AT5G27900, AT2G12660, AT5G07360, PDLP8, AT2G20380,
AT1G60020, AT2G24800, AT5G16200, AT4G06613, AT1G74270, PDF2, YSL5, AT3G30580, PRP39, HCAR, AT2G41060, GATA13, AT1G61490, AT4G12990, AT1G30880, AT2G01640, AAT1, HVA22E, AT4G02530, IREG2, AT5G46680, MYB10, AT3G56720, AT5G03600, AT2G06810,
AT2G19320, AT5G43822, AT3G05610, AT2G13363, UGT72E3, AT1G11915, RALFL29, AT5G54790, AT4G15160, LCR5, PANK2, IPK1, PUM20, AT3G28157, AT3G54440, AT1G77992, ROXY1, AT5G30410, AT5G38260, AT4G05550, AT1G01240, AT4G19930, AT2G36580, AT1G32250, AT3G04181,
AT2G40050, KCS2, WOX1, AT5G13100, AT3G45880, AT5G22140, AT2G41330, AT3G48980, IAA20, UCH1, AT3G10116, AT2G04940, AT3G29150, NEF1, NEK2, AT1G15610, EXPA22, BRL3, AtMT4a, AT1G53400, AT4G19500, AT4G37810, AT3G45252, AT5G67430, CSLC12,
VEL1, BHLH101, BGAL10, KRP2, ATSMC2, AT2G37820, AT1G75050, NAC096, AT1G72140, MEE20, dNK, APC3, AT1G33670, AT1G21500, AZG1, AT5G20750, AT2G11600, AT1G18830, EDR2, AT2G07270, AT1G29270, AT5G24320, PRPL35, NTRC, ACT1,
AT4G04693, AT1G29120, PPCK1, AT2G29970, AT5G33330, AT5G49990, DCL4, AT4G08351, AT5G33175, AT2G45412, AT4G26990, CHAT, AT3G58730, AT4G24204, AT1G80380, AT1G14518, AT1G26200, Mik, EMB3127, AT5G02210, AT1G75640, PCK1, HUA2, AT5G43520, SC3,
AT5G43590, AT2G43210, PSF2, AUG2, AT1G14590, AT3G26080, LSM8, AT1G70270, KUP11, AT2G26490, AT1G18810, AT1G77030, SOL1, TIP3;1, ACT3, BASL, AT2G02770, AT5G04045, AT2G16586, MCM2, AT1G33190, AT1G53330, RAPTOR2, CLE12, AT5G23650,
DL1, AT5G64380, CM1, PCR2, AT5G54215, AT1G70120, AT3G14580, AT5G06750, GPAT6, GTE2, KP1, AT1G51980, AT1G16950, AT5G47225, AT4G26340, UMAMIT35, AT4G04426, AT5G10504, AT3G23750, HST, HERK1, AT2G39580, SCRL6, HMGA, BGAL12,
AT5G02240, NAMT1, LEW3, AT4G23760, AT1G47900, MYB50, AT3G30715, AT5G51570, AT3G61500, AT5G40275, RPS19, AT1G09980, AT4G03300, AT3G22970, AT5G45230, LCR1, AT3G62988, AT5G61345, C4H, AT2G18850, GH9B17, AT1G67790, LSH1, SNG1, P58IPK,
AT5G11870, AT3G08943, AT4G06714, PRA1.G1, AT4G00560, AT3G29820, OXS2, MBP1, AT4G34880, AT4G09130, AT1G54640, AT1G26620, AT1G03670, HOS1, AT1G55535, AAE3, AT5G48020, AT1G62975, AT4G36648, AT5G17410, AT5G37880, AT5G22890, AT3G48185, TCP3, AT3G30831,
AT1G15757, RNL, BBX8, AT1G64510, AT2G13050, AT1G69660, AT1G80120, AT1G18410, AT5G19430, AT2G04210, CHX19, WTF1, AT4G13760, CESA10, AT4G18255, AT5G43196, AT1G73200, AT3G04525, ABCC12, MIR170, AT3G03150, AT3G32966, AT3G52765, AT4G28740, AT1G42460,
AT2G32090, AT5G48370, AT4G36370, AT1G42480, ATM, rps15ab, RIN4, ROPGEF3, AT4G10490, AT2G16980, AT3G30418, APPB1, AT3G19890, AT5G60060, AT4G10360, AT2G26630, AT3G21390, TIM17-3, AT4G04120, AT4G25390, AT4G03113, AT2G39650, AT1G67850, AT1G48450, AT3G54290,
AT5G59950, AT1G26790, OASA2, AT4G27450, MAKR3, SDD1, AT4G03824, AT5G16590, GATL10, NAC012, AT2G37478, AT1G35290, XIP1, AT2G38970, AT3G07320, AT5G47480, DTX35, AT3G21310, AT1G18180, AT3G44430, PGSIP1, AT1G76350, AT3G17520, AT5G39095, RAD4,
AT1G22810, AT3G56050, AT3G53403, AT5G28253, BBX28, PERK11, AT3G20850, FEI1, AT4G29930, LACS2, AT1G77682, AT1G03457, AGL87, AT1G21320, AT2G02960, TPS02, AT3G42130, AT5G02550, RPL23AB, AT4G22860, AT5G55840, AT2G01667, RNR1, AT1G65210, LHCA3,
AT1G57730, HS1, ERD4, PORB, AT2G31420, ACO2, VIIIA, AT2G27430, AT2G42140, ACD2, AT4G22505, PMSR4, AT2G14710, AT2G31790, AT1G60990, AT1G36970, AT1G18010, AT5G38160, AT1G74750, AT1G57590, AT4G00990, AT1G78250, AT1G18290, AT4G19730, AT4G06568,
AT3G19430, NAKR2, ARK3, SQE6, AT2G07042, AT1G25240, AT5G22870, AT4G19420, AT5G52495, MYB119, NAS4, BOP1, PTM, MEE23, ACD6, AT2G25625, AT3G27640, AT1G07800, AT2G27830, AT1G48745, AT1G26860, AT3G57280, GIF3, AT1G32583, KEG,
TRXF1, MYB25, AT3G44955, AT5G45570, AT3G01310, AT5G38220, AT4G03950, ACLB-2, AT5G63180, SURF1, AT2G17150, AT5G04910, AT5G12360, AT2G15610, AT1G61667, AT3G11745, AT1G18170, MAP65-8, OXA1L, AT1G67460, AT5G36260, THI2.1, AT1G06790, AT1G19086, PAP15,
AT5G08110, AT5G44530, AFB2, AT3G09405, AT1G77540, LZF1, AT1G16940, AT4G38940, PUM4, SHW1, AT1G70010, FUM1, AT3G23255, AT1G26270, MYA1, AT3G11591, AT2G21290, AT5G13181, bHLH38, AT4G15630, AT5G53048, AT1G67900, AT5G04920, AT5G49100, MET18,
CHX25, EMB1075, TOP1ALPHA, AT5G41110, AT3G23530, CPSF30, AtRZ-1b, CYP90D1, AT1G44094, GTE6, AT3G30345, AT1G32460, AT5G06030, AT1G12990, AT1G78070, AT4G22810, AT2G32910, AT2G16005, AT5G61890, ABCC6, OFP16, PRR3, AT3G26490, AT1G57600, AT1G07650,
PLDBETA2, AT3G28480, AT3G05625, GLTP3, AT1G35740, RAV1, PIL5, AT3G62730, LOX3, AT3G60590, AT2G42700, AT3G15130, AT3G29577, AT4G02320, AT5G33259, AT4G31880, AT3G05440, AT5G43066, RPS13A, AT3G30716, AT3G12900, AT3G54150, RH8, SWI2, NRT2.6,
AT3G04640, AT5G11550, AT5G54630, AT3G27100, DECOY, AT3G16190, AT5G40720, AT1G48550, AT1G10390, ICR1, AT5G56040, AT1G04171, AT3G30560, WRKY17, KCS6, AT5G33303, AT2G21230, ABCB19, AT2G30630, WRKY33, AT5G05050, AT1G50790, AT1G11120, CRF1, CLE11,
AT5G57760, AT5G25615, AT2G32885, GATA14, AT2G22482, AT2G07310, AT1G66852, PHB, AT1G08280, AT4G19060, UMAMIT22, AT5G16900, BSK4, GRF3, AT2G01970, AT5G49200, AT3G44740, AT3G48950, AT2G14090, AT1G20740, AT5G44578, AT2G20400, AT3G16350, AT5G54410, AT4G25980,
AT5G44770, AT1G50190, AT4G08340, AT3G16370, AT3G42478, AT3G07170, RPA32B, AT1G11230, AT3G61829, AT2G40990, AT2G05995, AT1G78095, AT3G59850, AT1G68920, AT4G30250, AT3G20160, AT3G49270, ARA7, GLDP1, AT4G13590, GL2, BSK2, AT2G32645, AT2G01023, WOX11,
AT2G42920, AT5G09461, AT5G65470, AT3G12350, DXR, AT2G10540, AT5G07760, AT5G67540, EXO70H1, MOB1-like, AT1G09320, AT3G56600, AT4G04601, AT1G43900, AT2G42900, AT5G28750, AT1G03620, AT5G03250, AT5G37140, HEC1, AT2G14190, MIS12, AT4G19800, AT1G62520, AT5G45290,
VFB1, AT2G34950, AT2G22590, AT3G10575, AT3G48900, AT3G61160, AT2G03580, ZIP1, AT5G15750, COR15A, HB23, AT3G13845, AT1G16635, AT3G61721, AT4G01000, AT1G44770, BMY3, AT1G35590, AT3G52320, AT2G30050, AT5G42950, GATA4, AT2G22200, SGF29b, AT2G25280,
CYP71A20, AT5G48500, AT5G35525, AT5G24318, AT5G02540, DIN9, GATA26, AT5G27290, AT1G65485, AT5G41330, AT4G21460, CKX4, ALF5, AT5G26730, AT1G28250, AT3G61010, BIM3, AT1G69080, AT5G66810, OZS1, ATCHX7, AT3G27120, AT4G02950, AT5G37440, AT1G21070,
AT1G33612, AT5G35070, CES, MAPKKK20, AT5G45280, AT3G47965, AT2G44660, AT2G36090, SDR3, HSP17.6II, CYCD6;1, AT2G06906, ABF2, AT3G46585, GATA6, B120, AT2G03900, AT5G06380, CER4, AT5G45240, LEA4-5, AT5G52882, AT4G35025, AT2G38980, AT3G04320,
SDR1, PAD4, AT1G14780, AT2G14661, AT4G29390, AT2G14000, GolS7, SADHU4-1, AT3G45700, AT1G24650, AT1G76050, SBT1.3, UGT71C2, AT2G22320, AT4G01110, AT3G06770, AT2G36200, AT5G62350, WES1, AT2G25964, AT2G16340, NF-YB2, AT1G22030, AT5G43820, SIG2,
AT5G39430, AT3G49050, AT5G41500, AT1G54650, AT2G40860, AT5G02070, AT1G43610, AT4G29110, AT2G01008, RGF4, AT4G08869, AT3G62530, AT3G28923, AT5G07790, c-NAD-MDH3, LAC8, AT5G21020, ATSTE14B, AT2G06908, AT3G32980, AT5G04840, LRX1, TPS2, AT5G41060, AT2G16460,
RHA1, VEP1, AT4G20860, SR1, AT2G31720, AT5G58005, PSD3, SCRL9, HINT 2, SRO1, AT5G56770, AT4G23530, AUL1, AT4G35335, AT5G04120, PLP6, AT2G33620, AT1G30845, AT1G52120, MAPKKK15, AT2G45530, AT1G24110, SMT3, PP2A-2, AT1G10090,
MIR172b, GAUT4, AT5G33000, AT1G14730, CYP5, AT2G22900, GSH1, AT2G12720, CIPK4, AT1G20870, AT3G52990, HSFC1, AT1G53705, AT3G55940, AT2G22805, AT4G27290, AT4G28170, AT4G33985, AT5G52055, AT4G24860, BRU6, AT5G61950, AT3G48380, RANBP1, FH4,
RLK902, AT5G37530, AT4G20480, AT5G43105, PDLP3, AT3G20180, AT2G17590, DJ1B, AGL46, AST91, AT1G66430, AT5G27238, ABC4, AT1G22600, AT1G66220, MIR426, AT2G04860, AT5G14790, AT4G36970, AT1G37669, AT4G26120, AT1G15060, AT5G59690, GH9B13, AT1G70860,
AT1G13350, CYP710A3, OEP7, AFP3, scpl6, AT1G62085, RAB8C, SEC6, CYP82C4, AT4G13620, GSTF12, WCRKC2, AT3G30280, RPA2, AT2G30810, AT2G05120, GRP20, AT2G15880, AT3G53590, CLPS5, AT2G04250, AT2G38390, CYP71B22, AT1G33020, SYTD,
TLP6, AT5G62360, GDH1, ARF20, AT2G05580, AT3G55690, AT1G77145, SHM4, AT1G33120, AT1G32600, AT4G22290, AT1G43020, NDB4, AT5G52220, AT5G52901, IAA2, AT3G58800, PAD2, ABCA6, AT4G22285, AT1G24210, LBD11, emb2411, AT2G18770, AT2G36571,
AT5G56220, AT5G32800, OXA1, AT4G28370, PHS1, CLE5, EMB2762, AT5G46417, CYP706A1, AT1G79950, HIR1, AT5G34870, AT4G26810, AT1G68905, AT1G32763, AT3G10530, AT4G26980, AT3G44150, AT4G17690, AT4G37685, AT4G13968, RBP1, PIP5K2, CRH1, AT1G29020,
AT4G35110, DRP3A, TZP, AT1G33430, AT5G41590, ATCSA-1, AT1G01570, AT1G23935, AT1G28030, NOXY38, AT1G68030, TAF4, AT3G28140, AT3G13880, AT5G58150, AT5G15845, AT5G55780, AT4G32560, AT3G28220, AT3G56790, AT1G12440, GLP6, GH9B9, AT4G33670, AT3G09085,
AT1G47705, ROH1, AT4G14620, PARG2, PLDDELTA, AT1G64430, RTFL21, AT3G60150, AT1G11630, AT1G80040, TBL25, TRM27, AT3G30852, AT4G12170, scpl10, AT2G35900, AT1G65985, SULTR4;2, AT4G08347, AT2G41970, AT3G43910, AT5G67050, MYB305, AT1G78110, GRF8,
CAT2, AT2G34123, AT2G21190, AT3G03680, GASA5, AT5G28637, ATSBT5.2, AT1G53640, AT2G32710, AT2G18890, HMGB1, PYRB, AT3G57990, AT1G34360, BFN1, AT5G59662, VHP2;2, AT2G07687, AT1G24095, NRB4, AT3G23685, AT3G05165, AT1G49390, AT1G56553, AT2G15020,
AT1G29310, AT3G08810, ABCB2, AT5G13590, DFL1, AT1G70209, PSK1, AT3G21010, ADS1, NET1B, AT4G17850, CHX26, AT5G18255, AT2G44340, UPB1, AT1G11125, AT5G07315, AT1G73950, AT2G37540, AT2G13980, AT3G47550, AT1G56680, GLL22, CLV1, FLU,
DCAF1, AT5G37485, AT1G50691, AT2G28020, AT3G58720, PP2-A6, AT5G05300, UNG, AT3G44220, AT4G29440, AT4G08280, PIP5K9, PUP15, PSBY, PAH1, CLPP4, AT4G04730, AT2G33180, AT1G60900, AT4G09644, emb1129, AT4G22165, AT3G28280, AT3G45690, AT3G26890,
OXS3, AT2G46300, TOP6B, DOF6, AT1G77090, AT2G23690, AT5G62370, AT1G61030, AT3G14200, AT4G23870, AT3G25795, AT4G37130, AT3G44810, AT3G48510, AT2G07730, AT3G09030, LSH5, AT3G15710, AT5G63410, CYP702A7P, AT3G21900, AT2G05420, AT4G39040, GATB, AT3G62529,
AT1G68490, AT1G66290, 5PTase14, JAG, AT2G14440, ASP1, AT1G60340, AT1G67060, AT1G79120, NDB3, MYB62, LP1, CW14, AT3G53840, AT2G28410, AT2G05171, LOG7, AT5G11960, TCP12, AT2G15325, AT1G16770, AT4G13150, MYB58, BGLU21, AT3G21933,
NAC053, AT5MAT, AT5G45630, AT1G44080, AT1G27690, LRX2, UAH, CYP86A1, AT4G00610, AT1G10682, AT4G32240, AT2G40910, MYB74, MAP65-1, RLP24, ARFD1A, AtSec20, AT4G12450, AT3G29255, AT2G17830, CYP76C6, ASA2, AT1G11730, AT5G12420, AT5G11290,
AT5G44050, AT5G17040, AT5G60978, KCS16, AT3G01860, AT4G03911, AT1G52190, AT5G29562, SNRK2-8, AT1G49730, WRKY13, AT4G18501, AT3G28490, AT4G23520, DAD2, AT5G50180, AT1G52415, AGF2, AT5G15110, COP1, AT5G33285, AT5G55330, AT4G14530, AT5G61710, AT5G58570,
AT3G09010, AT4G12150, AT3G45090, EDA3, AT3G58035, AT5G10820, AT3G06019, J8, AT1G13609, AT5G41900, AT4G36520, XBAT31, ORC5, AT3G22961, GRP-3, SDG2, AK-LYS1, AT4G05583, SK21, AT5G22440, AT4G15620, AT1G36190, GAUT12, JP630, AT1G02305,
AT3G12370, AT5G37478, AT4G27415, AT3G02160, RTE1, IDD14, ACS7, RAN3, SVB, ENDO4, AT5G38895, AT5G06220, CHX18, AT4G28670, AT1G14490, CXXS2, AT1G24200, EIF3C, AT3G53400, AT5G11230, AT1G30160, AT1G34575, AT1G49952, AT3G63445, HEMD,
AT3G13160, AT3G31430, AT3G12587, AT4G08370, AT1G42698, ESL1, TO2, NRPE5, AT3G24840, AT1G44125, AT5G63620, TRM8, NAPRT2, CYP81H1, AT2G43300, AT3G03855, AT5G16650, AT1G44130, AT4G08490, AT3G09430, IDH-III, AT4G14280, AT5G65660, WAG2, WIP3,
AT5G13950, AT4G35655, PBP1, AT4G21880, AT1G04500, NGA2, AT3G43410, AAO2, RALFL19, AT1G71940, ERF38, VTC5, AT1G71700, PSBTN, STS, AT1G28400, MYB17, AT2G20930, AT2G23160, AT4G17080, AT3G58280, UND, CAF1b, AT5G24370, GA1,
AT5G19315, AT3G06480, AT3G28830, ABCA12, AT2G33520, AT1G14190, AT2G19385, AT5G10970, AT4G22740, AR781, PIF4, AGL93, AT5G67410, ATAF2, AT2G23790, SERPIN1, HIS1-3, AT3G18950, AT1G61060, AT4G38215, AT1G52070, OFP17, AT2G11610, AT4G26350, AT2G01480,
AT5G44360, AT4G28706, AT5G43415, ABCI14, RLP46, AT3G28040, WUS, EXPA11, AT1G62130, AT5G42635, HDG8, AT2G37870, CALS1, AT1G14710, AT1G63040, AT5G19630, AT2G07090, AT2G04150, AT4G14930, LCR6, AT1G26180, THIC, AT4G09470, AT5G23155, AT3G46880,
RTFL15, AT3G26440, AT4G06670, AT3G42148, PGR7, AT2G33260, AT3G63020, RANGAP2, AT4G08850, AT2G04750, CB5-B, BLH4, AT2G28490, BEH1, SCR, GAUT11, AT5G14680, AT1G76140, ATOZI1, AT5G65100, AT5G63820, CASP3, AT1G54955, ENODL17, BGAL5,
AT1G75900, AT5G59055, AT4G25180, DPB, YSL3, AT2G27160, AT1G71360, XTH9, MYB95, CCR3, NYE1, AT2G05680, AT1G31990, AT1G76878, AT1G54880, AT3G43832, AT2G44630, AT4G02030, TMT2, AT2G28270, AT1G21286, AT5G23970, AT2G14475, RAD50, AT4G17310,
AT3G44610, AT3G61960, FAD2, AT2G41620, AT2G05410, DOG1, AT3G11320, AT1G06070, HSFA3, AT5G44850, AT1G32740, AT3G26235, DIC2, WRKY71, AT5G28927, AT5G12900, AT5G08440, ABCB11, RLP30, AT5G15740, BIA1, CKX6, NAC100, ECT8, AT1G78310,
AT5G51010, AT1G11060, AT3G15357, ckl7, HB4, AT2G21080, AT1G29200, AT3G49520, AT3G12710, AT5G40910, AT3G05220, AT5G27220, mMDH2, GLDP2, AT2G41080, FIP37, AT1G54660, AT3G49645, SGT1A, MIR173, AT4G25620, AtIPCS1, MIR830, AT1G21475, AT1G15190,
HAT1, UBP1A, AT1G76210, AGP10, AT1G48330, IRE, AT1G01355, ABCC10, AT5G61412, AT2G46690, PAP9, AT3G07090, ChiC, RGD3, AT3G06310, AT4G14050, MIA40, AT5G53205, AT1G28815, AT5G63990, AT3G51120, AT4G08250, AT4G19095, FAB1, AT4G01330,
LCR40, AT5G02760, AT3G21710, WPP3, AT1G16260, AT2G05935, AT3G13840, AT1G04140, AT2G01010, AT1G10850, AT3G22510, AT1G17300, ETR2, RABE1c, GA2OX8, RALF1, AT2G32210, AT2G48030, PKp3, AT3G20800, AT3G51000, AT3G30430, AT5G24210, AT1G73920, AT1G51830,
AT1G01100, AT3G01270, PLP8, AT3G60670, TPS11, AT1G24140, RAD52-2, AT3G20300, AT2G23910, AT1G47470, ARI5, SK32, AT5G32470, LNG1, AT3G07890, AT2G43690, AT1G20270, FMA, GA20OX5, AT5G57510, CSLD6, AT2G43870, SHY2, CHR38, DCL1,
SYTB, AT2G21560, NRPE3B, QPT, ASP4, U2.3, AT5G12890, ATATH8, AT1G34300, AT3G27360, AT3G45180, AT4G08333, AT5G49334, AT4G38780, AT3G49210, AT2G07788, AT2G28310, BSK3, AT4G25310, CSK, SDN1, AT5G42570, AT1G74770, AT3G44783, AT2G13750,
NHL8, AT3G60990, DML1, AT5G19370, SLG1, SCD1, AT3G43436, AT4G29240, AT4G03565, PME1, IRX14, PGL2, AT3G30200, PEX1, ENODL16, AT1G01800, RPN10, AT5G20225, SADHU1-1, SDC, AT3G10405, HAT3.1, NAC097, AT4G33920, AT5G12000,
AT1G68945, DAF1, EC1.1, CNGC8, AT1G16080, RTFL8, AT3G46220, PRA1.G2, NGA1, AT3G41761, AT1G52180, PCK2, AT4G16563, BTF3, GIS2, AT5G15080, NAI2, FUT3, ZFP5, AT2G21040, LAC5, STN8, AT2G02060, AT5G19850, AT5G66330,
AT2G22420, AT4G09890, AT1G58225, SUC6, AT1G14040, SPL2, MAM1, AT1G76610, AT2G05760, PIP5K5, AT4G35710, PLDP2, AT3G28610, ERO2, CNGC1, AT5G11242, SCRM2, AT1G49032, VPS28-2, AT3G48440, AT1G66810, AT5G54040, ATB' BETA, AT3G52700, AT1G12500,
HB6, AT1G21540, AT5G25415, AT1G28630, AT1G69252, AT2G40925, AT5G07800, AT1G62970, AT4G21950, BSK5, AT3G26610, SKL1, RR20, AT3G05100, CIP7, AT5G18970, CYP96A12, AT5G20160, AT3G26110, ABCA2, PYD4, AT1G09390, NRT1.1, AT4G27435, AT2G26190,
AT5G01760, NPY2, AT5G45180, EID1, AT4G22415, MUR3, AT3G53050, NAP1;3, AT2G18630, AT3G62560, AT4G05030, ILR2, UGT84A3, AT3G48080, AHG1, MYB42, AT1G61650, FIS2, AT5G41071, AOP3, GAMMA CA2, AT3G43442, AT3G58820, AT5G61280, AT3G49340,
AT4G06702, AT5G03430, RKD3, B70, ASE3, AT3G17890, AT3G42770, AT4G12050, AT5G64690, DEG14, AT3G54240, AT2G31040, AT2G37800, AT4G39020, LD, AT4G32790, AT3G44820, AT4G22545, DFL2, AT3G58030, HB24, BHLH92, RR22, DEG1, AT1G54610,
XTR6, AT4G19006, NPY5, AT5G55565, AT3G60270, PSAF, AT2G44770, ECT4, TGA9, LSF1, PAPS2, AT5G12220, AT2G03230, AT2G12510, RUG1, CYCA3;4, STP11, AT2G39410, AT2G38520, IAA7, AT5G28996, AT5G64343, AT5G47350, MYB34, AT2G07600,
ELF3, MGP2
